# late larval arrest WBPhenotype:0000056

Organism: Caenorhabditis elegans
Source: WormEnrichr library Phenotypes WormBase 2018
Set type: genes associated with a phenotype

Genes (95):
- aagr-3 (Glucosidase II subunit alpha)
- adk-1 (Adenosine kinase)
- adt-2 (A disintegrin and metalloproteinase with thrombospondin motifs adt-2;Peptidase M12B domain-containing protein)
- brf-1 (B-related factor 1)
- C27A2.12 (Histidine acid phosphatase)
- cbs-1 (Cystathionine beta-synthase cbs-1)
- D2092.8 (Translation initiation factor IF-2)
- dcaf-13 (DDB1- and CUL4-associated factor 13)
- ddx-10 (ATP-dependent RNA helicase;ATP-dependent rRNA helicase SPB4-like C-terminal extension domain-containing protein)
- dnj-10 (DnaJ homolog dnj-10)
- dnj-22 (J domain-containing protein)
- dve-1 (Homeobox protein dve-1)
- epn-1 (ENTH domain-containing protein)
- exos-2 (Exosome complex component RRP4 homolog)
- F22E5.11 (BTB domain-containing protein)
- F22E5.12 (BTB domain-containing protein)
- F23B12.7 (uncharacterized protein)
- F38H4.4 (Tyrosine-protein phosphatase domain-containing protein)
- F54C9.9 (Protein KRI1 homolog)
- F55F10.1 (Midasin;VWFA domain-containing protein)
- F55F8.3 (Periodic tryptophan protein 2 homolog)
- F59A7.8 (pseudo)
- fath-1 (Fatty acid 2-hydroxylase)
- fdx-2 (2Fe-2S ferredoxin-type domain-containing protein)
- gas-1 (putative NADH dehydrogenase)
- gldi-1 (NLE domain-containing protein;WD_REPEATS_REGION domain-containing protein)
- gldi-11 (Ribosomal RNA-processing protein 14/surfeit locus protein 6 C-terminal domain-containing protein;SURF6 homolog gldi-11)
- gob-1 (Trehalose-phosphatase)
- gsox-1 (C2H2-type domain-containing protein)
- H35B03.2 (Ribonuclease P protein subunit p30)
- hpo-31 (CCA tRNA nucleotidyltransferase 1, mitochondrial)
- hrpa-1 (Heterogeneous nuclear ribonucleoprotein A1)
- hsp-90 (Heat shock protein 90)
- htz-1 (Histone H2A.V)
- itr-1 (Inositol 1,4,5-trisphosphate receptor itr-1)
- K04G7.1 (Integrase zinc-binding domain-containing protein)
- K11H3.2 (uncharacterized protein)
- let-381 (Forkhead box protein F)
- let-399
- let-502 (Rho-associated protein kinase let-502)
- let-514
- let-521
- let-528
- let-543
- let-60 (Ras protein let-60)
- let-658
- lpd-8
- lpd-9 (LiPid Depleted)
- lrp-1 (Low-density lipoprotein receptor-related protein)
- mdt-6 (Mediator of RNA polymerase II transcription subunit 6)
- mig-6 (Papilin)
- mir-4932 (ncRNA)
- mrpl-24 (Large ribosomal subunit protein uL24m)
- mrpl-36 (Ribosomal protein)
- ncbp-1 (Nuclear cap-binding protein subunit 1)
- ncbp-2 (Nuclear cap-binding protein subunit 2)
- ngp-1 (Nucleolar GTP-binding protein 2)
- nkb-1 (Sodium/potassium-transporting ATPase subunit beta-1)
- nol-16 (Nucleolar protein 16)
- nol-53 (Ribosome biogenesis protein NOP53)
- ntfc-1 (Cytosolic purine 5'-nucleotidase)
- ntl-2.1 (NOT2/NOT3/NOT5 C-terminal domain-containing protein)
- pbo-1 (EF-hand domain-containing protein)
- pcyt-1 (Putative choline-phosphate cytidylyltransferase;choline-phosphate cytidylyltransferase)
- pept-1 (Peptide transporter family 1)
- pll-1 (Phosphoinositide phospholipase C)
- pmt-1 (Phosphoethanolamine N-methyltransferase 1)
- pro-1 (Pre-rRNA-processing protein pro-1)
- pro-3 (Protein SDA1 homolog)
- pwp-1 (WD_REPEATS_REGION domain-containing protein)
- pyp-1 (Inorganic pyrophosphatase 1)
- R04B5.6 (Sorbitol dehydrogenase)
- rbd-1 (RRM domain-containing protein)
- rbm-28 (RRM domain-containing protein)
- rpl-11.1 (Large ribosomal subunit protein uL5A)
- rpl-22 (Large ribosomal subunit protein eL22)
- rps-28 (Small ribosomal subunit protein eS28)
- smn-1 (Tudor domain-containing protein)
- snr-2 (putative small nuclear ribonucleoprotein-associated protein B)
- spl-1 (Sphingosine-1-phosphate lyase)
- sre-23 (Serpentine Receptor, class E (Epsilon))
- srpa-72 (Signal recognition particle subunit SRP72)
- ssb-1 (Lupus La protein)
- T10B5.3 (Small-subunit processome Utp12 domain-containing protein;Utp12 domain-containing protein)
- ttc-1 (TPR_REGION domain-containing protein)
- ubc-20 (UBC core domain-containing protein)
- urb-1 (Nucleolar pre-ribosomal-associated protein 1 C-terminal domain-containing protein)
- Y111B2A.12 (WD_REPEATS_REGION domain-containing protein)
- Y23H5B.7 (pseudo)
- Y45F10D.7 (Small-subunit processome Utp21 domain-containing protein)
- Y73B3A.17 (pseudo)
- Y73B6BL.22 (Nitrogen regulatory IIA protein)
- Y95D11A.1 (Large ribosomal subunit protein mL52)
- ZC239.3 (BTB domain-containing protein)
- ZK512.7 (uncharacterized protein)
